# CDP-diacylglycerol-serine O-phosphatidyltransferase activity

Organism: Saccharomyces cerevisiae S288C
Source: Gene Ontology annotations
Aspect: molecular function
Evidence codes: EXP inferred from experiment; IDA direct assay; IEA electronic annotation; IMP mutant phenotype; RCA reviewed computational analysis

Catalysis of the reaction: CDP-diacylglycerol + L-serine = CMP + O-sn-phosphatidyl-L-serine.

Genes annotated directly (1):
- CHO1 (CDP-diacylglycerol-serine O-phosphatidyltransferase): enables, IDA PMID:6088519; EXP PMID:6274497; IMP PMID:6988386; IEA; 2 more

Identifier: GO:0003882
Parent terms: is a CDP-alcohol phosphatidyltransferase activity
